ZNF35 (Homo sapiens): relations recorded in curated interaction databases

ZNF35 interacts with APP (BioGRID) [PMID 21244100, 21832049]; ARIH1 (IntAct/BioGRID) [PMID 28514442, 33961781]; ATPAF2 (IntAct/BioGRID) [PMID 32296183]; CCDC136 (BioGRID) [PMID 32296183]; CDC5L (IntAct/BioGRID) [PMID 20211142]; CDR2 (IntAct/BioGRID) [PMID 32296183]; CDR2L (IntAct/BioGRID) [PMID 32296183]; CEP70 (IntAct/BioGRID) [PMID 32296183]; CREB1 (IntAct/BioGRID) [PMID 20211142]; CWF19L2 (IntAct/BioGRID) [PMID 32296183]; EEF2KMT (IntAct/BioGRID) [PMID 32296183]; EPHA1 (IntAct) [PMID 31413325]; EXOC8 (IntAct/BioGRID) [PMID 32296183]; FSD2 (IntAct/BioGRID) [PMID 32296183]; GEMIN4 (IntAct/BioGRID) [PMID 32296183]; GOLGA2 (IntAct/BioGRID) [PMID 32296183]; GOLGA6L9 (IntAct/BioGRID) [PMID 32296183]; GRIPAP1 (IntAct/BioGRID) [PMID 32296183]; HNRNPU (IntAct/BioGRID) [PMID 30021884]; HOMER3 (IntAct/BioGRID) [PMID 32296183]; HOMEZ (BioGRID) [PMID 32296183]; HOOK1 (IntAct/BioGRID) [PMID 32296183]; HOOK2 (IntAct/BioGRID) [PMID 32296183]; LZTS1 (IntAct/BioGRID) [PMID 32296183]; MAP3K20 (IntAct/BioGRID) [PMID 32296183, 33961781].
ZNF35 interacts with MAX (BIND) [PMID 12808131]; MCC (IntAct/BioGRID) [PMID 32296183]; MTUS2 (IntAct/BioGRID) [PMID 32296183]; MYC (BIND) [PMID 12808131]; MYD88 (IntAct/BioGRID) [PMID 32296183]; NDEL1 (IntAct/BioGRID) [PMID 32296183]; PIBF1 (BioGRID) [PMID 32296183]; PICK1 (IntAct/BioGRID) [PMID 32296183]; PNMA1 (IntAct/BioGRID) [PMID 32296183]; PRKAR1B (IntAct/BioGRID) [PMID 32296183]; PTX3 (BioGRID) [PMID 33961781]; TAF1 (BIND) [PMID 12808131]; TRAF2 (IntAct/BioGRID) [PMID 32296183]; VIRMA (BioGRID) [PMID 29507755]; YJU2B (IntAct/BioGRID) [PMID 32296183]; ZBTB8A (IntAct/BioGRID) [PMID 32296183]; ZGPAT (IntAct) [PMID 32296183].